# Treacher Collins syndrome 3

Organism: Homo sapiens
Source: Rat Genome Database disease ontology annotations
Evidence codes: EXP inferred from experiment; IAGP association of genotype and phenotype

A Treacher Collins syndrome that has material basis in compound heterozygous mutation in the POLR1C gene on chromosome 6p21.

Genes annotated directly (1):
- POLR1C (RNA polymerase I and III subunit C): EXP from CTD; IAGP from ClinVar; IAGP from OMIM; 3 more

Identifier: DOID:0080791
Synonyms: Mandibulofacial Dysostosis, Treacher Collins Type, Autosomal Recessive; TCS3
Parent terms: is a autosomal recessive disease; is a Treacher Collins syndrome
